Organism: Homo sapiens
Source: ChEA3, ARCHS4 co-expression library
Content: the 300 genes whose expression follows the factor's most closely across public RNA-seq samples

Co-expressed genes (300):
NLRP5, PIGPP3, SRP9, FZD3, IL17RD, TDRD1, CDH2, WSB1, DNAH3, FNBP1L, HDAC2, GSTA4, NREP, SOX11, TSPAN6, RCN2, VN1R65P, FUCA1P1, TMCO6, DCC, RNASE8, PCDHB2, OTX2, MARCHF6, ZIC4,
TRIM36, EFHC1, TUBA1A, UBE2E3, STMN1, ZIC3, TMSB15A, CXADR, TBPL2, PFN2, CENPI, MATR3, DNAH6, ABI2, YWHAQ, SSBP2, TMEM232, ZBBX, OR7G15P, IFT81, ST6GALNAC3, STK31, HYDIN, MLLT11, RO60,
ST6GALNAC5, ZNF260, ARMC2, PTPRG, PLCH1, ZNF254, DNAH10, DNAH12, ZFHX4, ADAM20P2, DZIP3, MACROH2A2, CCNJ, DNALI1, TIA1, GDAP1, MORF4L1, FEZF1, LRRIQ1, CFAP91, CFAP70, CBX5, MAGED1, KCNT2, TMEM67,
CSRP2, DNAH11, DNAH9, CFAP43, GET1, NUDT11, FSD1L, SPAG16, NOP16, MSMO1, WNK3, ENAH, MAGED4B, HMGCR, TCEAL7, FANK1, CCDC90B, KLHL7, COPS8, ODAD2, DYNC2H1, CAPRIN2, HSBP1, RNF8, MORN2,
RFX3, ZNF518A, PTBP2, FAM216B, TSGA10, DNAH7, HACD3, ZNF606, DNAI7, CNN3, TP53BP1, MORF4L2, ZNF138, ZNF738, SAXO2, NIPSNAP1, ZFAND6, DNAI1, DPYSL5, DNM2, TPGS2, CDHR3, ARMC3, MFAP2, SUMO2,
HSDL1, SMARCE1, HMGN3, CCDC146, CRMP1, IFT88, DNAH5, ZNF93, TSPAN19, TMEM254, SANBR, ST8SIA2, ZBED8, TUBB2B, MECOM, CETN2, MAP3K19, ECT2L, MTF2, HPF1, DLK1, CFAP58, TSPAN3, PCDHB14, RAB36,
FXYD6, CDO1, MAPK10, TLN1, SPAG6, IQCK, BTBD17, KDM5B, GDF9, ZC2HC1A, TTC3, FOXG1, PPP6R1, DHX40, BNIP3, BEX4, EPHA3, IFT57, PHF6, MAGED2, KLHL23, TSG101, CLXN, CEP162, MYEF2,
PGK1, IQUB, DRC3, PAIP1, ZNF627, DPYSL2, BLCAP, ADH5, LNPK, SGCE, KLHL28, TMSB15B, XKRYP4, XKRYP5, COG7, DNAH2, BMPR1A, SPEF2, HDAC9, PPP1R9B, PNMA1, ELMOD2, CCDC112, VWA3A, SPA17,
MPDZ, NSUN7, ATRX, CSK, CSRNP3, CYBA, CFAP263, SRP14, MTRNR2L12, HDHD5, TUBB3, ZNF286A, SPAG17, ZNF521, HSF2, ABCA13, STOX1, TRIM2, TUSC3, CFDP1, DCDC1, OAZ1, CFAP46, SNTN, TRIM77,
MAP2, MPPED2, UBXN10, ARHGAP5, ATAT1, HNRNPA1, SUN2, NUDT10, VWA3B, GRK6, ACCSL, CHST9, MAGED4, ZNF883, TMEM231, SPATA18, UBE2D1, ATXN10, TPRXL, CIBAR1, GRK2, ELF4, ATXN7L3, TLE5, SPDL1,
BTF3L4, OGFR, IGDCC4, TEKT1, RBM46, SPRY1, UBE2V2, MSN, KIF21A, SUV39H2, BTG4, KRABD5, EXOC5, SNAPC3, GULP1, PUF60, ADAD1, NBEA, HCLS1, ABHD17A, PJA1, GNAI2, EHBP1L1, MORN4, ANXA11,
OOSP2, DTHD1, FANCF, ACTL8, GTF3C3, STAT6, JPT1, UBE2Q2P2, PPP1R9A, CFAP65, KLF13, EIF4E, NOP53, TRIM25, PCDHGB4, GNAI1, PDS5B, SRSF3, GLYATL1P1, EEF1D, SKP1, SZRD1, TCTN1, POU3F2, RAB5C

Transcription factor: ZNF214 (zinc finger protein 214)
